# astrocyte cell migration

Organism: Homo sapiens
Source: Gene Ontology annotations
Aspect: biological process
Evidence codes: IDA direct assay; IEA electronic annotation; ISS sequence or structural similarity

The orderly movement of an astrocyte, a class of large neuroglial (macroglial) cells in the central nervous system, the largest and most numerous neuroglial cells in the brain and spinal cord.

Genes annotated directly (4):
- CCL3 (C-C motif chemokine ligand 3): involved in, ISS
- CCL2 (C-C motif chemokine ligand 2): involved in, IDA PMID:12271471
- HEXB (hexosaminidase subunit beta): involved in, IEA
- MMP14 (matrix metallopeptidase 14): involved in, IEA

Identifier: GO:0043615
Synonyms: astrocyte migration; astrocytic glial cell migration
Parent terms: is a glial cell migration
